abnormal type i vestibular cell
Mus musculus (genes given as human orthologs), Harmonizome dataset MPO Gene-Phenotype Associations

any structural anomaly in the flask-shaped sensory cells of the maculae and cristae of the vestibular labyrinth of the inner ear, which are normally enclosed in calyx endings of afferent neurons; afferent and efferent nerve fibers of the vestibular nerve synapse with them; from the apical end of each cell a bundle of stereocilia and a kinocilium extend into the otolithic membrane of the maculae or the cupula of the cristae (Mammalian Phenotype Ontology, MP_0004428)

Link: http://www.informatics.jax.org/searches/Phat.cgi?id=MP:0004428
Set type: phenotype
Association: gene-phenotype associations from phenotyping studies of knockout mice
Measurement: association by various assays depending on phenotype

Genes (4):
- BDNF (brain derived neurotrophic factor)
- CACNG2 (calcium voltage-gated channel auxiliary subunit gamma 2)
- GRXCR1 (glutaredoxin and cysteine rich domain containing 1)
- NTRK2 (neurotrophic receptor tyrosine kinase 2)
